Organism: Pseudomonas aeruginosa PAO1
Source: Gene Ontology annotations
Aspect: molecular function
Evidence codes: IEA electronic annotation

Genes annotated directly (2):
- mutM (formamidopyrimidine-DNA glycosylase): enables, IEA
- nth (endonuclease III): enables, IEA

GO term: class I DNA-(apurinic or apyrimidinic site) endonuclease activity
Catalysis of the cleavage of an AP site 3' of the baseless site by a beta-lyase mechanism, leaving an unsaturated aldehyde, termed a 3'-(4-hydroxy-5-phospho-2-pentenal) residue, and a 5'-phosphate.
Identifier: GO:0140078
Synonyms: AP site-DNA 5'-phosphomonoester-lyase activity; class I DNA-(apurinic or apyrimidinic site) lyase activity; DNA-(apurinic or apyrimidinic site) 5'-phosphomonoester-lyase activity; DNA-(apurinic or apyrimidinic site) lyase activity
Parent terms: is a DNA-(apurinic or apyrimidinic site) endonuclease activity; is a carbon-oxygen lyase activity
